Organism: Homo sapiens
Source: Blood transcription modules (Li and others, 2014)

Genes (11):
- ARHGAP15 (Rho GTPase activating protein 15)
- ARHGAP4 (Rho GTPase activating protein 4)
- ARRB2 (arrestin beta 2)
- DGKZ (diacylglycerol kinase zeta)
- GATA3 (GATA binding protein 3)
- HCLS1 (hematopoietic cell-specific Lyn substrate 1)
- LPXN (leupaxin)
- LYN (LYN proto-oncogene, Src family tyrosine kinase)
- MAP4K1 (mitogen-activated protein kinase kinase kinase kinase 1)
- SIGIRR (single Ig and TIR domain containing)
- VAV1 (vav guanine nucleotide exchange factor 1)

Module: TBA (M120)
